right lung epithelium
Mus musculus, Alliance of Genome Resources curated wild-type expression

Identifier: EMAPA:17663
Parent terms: is a lung epithelium; part of right lung
Child terms with annotated genes: right lung rudiment epithelium (8); right lung lobar bronchus epithelium (1)
Aspect: anatomical structure

Genes expressed here (43):
- Ash2l (ASH2 like histone lysine methyltransferase complex subunit): (TS21, RNA in situ) PMID:22711520
- Bmp4 (bone morphogenetic protein 4): (TS21, RNA in situ) PMID:8898217; (TS22, RNA in situ) PMID:8898217; 1 more
- Brd7 (bromodomain containing 7): (TS21, RNA in situ) PMID:22711520
- Cldn6 (claudin 6): (TS22, RNA in situ) PMID:18213590; (TS20, RNA in situ) PMID:18213590
- Cxcr4 (C-X-C motif chemokine receptor 4): (TS20, RNA in situ) PMID:10479460
- Cyp26a1 (cytochrome P450, family 26, subfamily a, polypeptide 1): (TS21, RNA in situ) PMID:10862743; (TS22, RNA in situ) PMID:10862743
- E2f1 (E2F transcription factor 1): (TS21, RNA in situ) PMID:22711520
- Elf5 (E74-like factor 5): (TS21, RNA in situ) PMID:22711520
- Etv5 (ets variant 5): (TS21, RNA in situ) PMID:22711520
- Foxa1 (forkhead box A1): (TS21, RNA in situ) PMID:22711520
- Foxa2 (forkhead box A2): (TS20, RNA in situ) PMID:11493558
- Foxd4 (forkhead box D4): (TS21, RNA in situ) PMID:22711520
- Foxh1 (forkhead box H1): (TS21, RNA in situ) PMID:22711520
- Foxm1 (forkhead box M1): (TS21, RNA in situ) PMID:22711520
- Gata6 (GATA binding protein 6): (TS21, RNA in situ) PMID:22711520
- Grhl2 (grainyhead like transcription factor 2): (TS21, RNA in situ) PMID:22711520
- Hif1a (hypoxia inducible factor 1, alpha subunit): (TS21, RNA in situ) PMID:22711520
- Hnf1b (HNF1 homeobox B): (TS21, RNA in situ) PMID:22711520
- Id2 (inhibitor of DNA binding 2): (TS21, RNA in situ) PMID:22711520
- Irf6 (interferon regulatory factor 6): (TS21, RNA in situ) PMID:22711520
- Irx3 (Iroquois related homeobox 3): (TS21, RNA in situ) PMID:22711520
- Kat2b (K(lysine) acetyltransferase 2B): (TS21, RNA in situ) PMID:22711520
- Lmo1 (LIM domain only 1): (TS21, RNA in situ) PMID:22711520
- Mnx1 (motor neuron and pancreas homeobox 1): (TS21, RNA in situ) PMID:22711520
- Mycn (Mycn proto-oncogene, bHLH transcription factor): (TS20, RNA in situ) PMID:8287798
- Nab1 (Ngfi-A binding protein 1): (TS21, RNA in situ) PMID:22711520
- Nkx1-2 (NK1 homeobox 2): (TS21, RNA in situ) PMID:22711520
- Nkx2-1 (NK2 homeobox 1): (TS21, RNA in situ) PMID:22711520
- Nkx2-9 (NK2 homeobox 9): (TS21, RNA in situ) PMID:22711520
- Pitx2 (paired-like homeodomain transcription factor 2): (TS21, RNA in situ) PMID:22711520
- Pou2f1 (POU domain, class 2, transcription factor 1): (TS21, RNA in situ) PMID:22711520
- Scgb1a1 (secretoglobin, family 1A, member 1): (TS26, immunohistochemistry) PMID:11493531; (TS26, RNA in situ) PMID:11493558
- Sftpa1 (surfactant associated protein A1): (TS26, RNA in situ) PMID:11493558
- Sftpb (surfactant associated protein B): (TS26, RNA in situ) PMID:11493558
- Sftpc (surfactant associated protein C): (TS26, immunohistochemistry) PMID:11493531; (TS26, RNA in situ) PMID:11493558
- Smarca5 (SNF2 related chromatin remodeling ATPase 5): (TS21, RNA in situ) PMID:22711520
- Sox2 (SRY (sex determining region Y)-box 2): (TS21, RNA in situ) PMID:22711520
- Sox9 (SRY (sex determining region Y)-box 9): (TS21, RNA in situ) PMID:22711520
- Tcea1 (transcription elongation factor A (SII) 1): (TS21, RNA in situ) PMID:22711520
- Tcea2 (transcription elongation factor A (SII), 2): (TS21, RNA in situ) PMID:22711520
- Tfap2c (transcription factor AP-2, gamma): (TS21, RNA in situ) PMID:22711520
- Zfhx3 (zinc finger homeobox 3): (TS21, RNA in situ) PMID:22711520
- Zfp746 (zinc finger protein 746): (TS21, RNA in situ) PMID:22711520

Further genes annotated to more specific terms (6):
Col18a1 Epha4 Irx2 Sfi1 Shh Spry2
